Organism: Mus musculus
Source: miEAA, miRTarBase mature

microRNAs (23):
mmu-miR-295-3p, mmu-miR-3110-5p, mmu-miR-3470a, mmu-miR-129-2-3p, mmu-miR-129-5p, mmu-miR-342-3p, mmu-miR-302d-3p, mmu-miR-362-5p, mmu-miR-1896, mmu-miR-3085-3p, mmu-miR-302a-3p, mmu-miR-5125, mmu-miR-337-5p, mmu-miR-302b-3p, mmu-miR-377-3p, mmu-miR-150-5p, mmu-miR-129-1-3p, mmu-miR-291a-3p, mmu-miR-3064-5p, mmu-miR-294-3p, mmu-miR-3087-3p, mmu-miR-105, mmu-miR-5127

microRNA set: Gad2
